Increased memory CD4+ T cell proportion
Homo sapiens, Human Phenotype Ontology gene annotations

Abnormal increase of the memory CD4+ T cell subpopulation, commonly characterized as CD45RA-, CD45RO+, or CD27-, measured as percentage of total CD4+ T cells in the blood, compared to a reference range for a given sex and age-group.

Identifier: HP:0410391
Synonyms: Increased CD4+ memory T cell proportion; Increased proportion of CD4+ memory T cells; Increased proportion of CD4-positive memory T cells
Parent terms: is a Increased memory T cell proportion; is a Abnormal memory CD4+ T cell proportion
Child terms with annotated genes: Increased effector memory CD4+ T cell proportion (2)

Genes with this phenotype in their diseases (1):
- IRF4 (interferon regulatory factor 4): immunodeficiency 131 (OMIM:621097, 3/3)

Further genes annotated to more specific terms (2):
- IKZF2 (IKAROS family zinc finger 2)
- ITPR3 (inositol 1,4,5-trisphosphate receptor type 3)
